Organism: Homo sapiens
Source: ChEA3 tissue library, lung
Content: genes co-expressed with the factor in samples of this tissue

Co-expressed genes (300):
WDFY3, ANKRD17, MED13, NF1, AFF4, UBR3, ASH1L, TRIP12, PDS5A, RIF1, BLTP1, UBR5, ARFGEF1, MGA, NSD1, MDN1, USP24, RANBP2, FRYL, BPTF, USP34, DICER1, CEP350, PRR14L, ECPAS,
CHD8, ZBED6, LRBA, RNF169, NUFIP2, APC, PIKFYVE, NOTCH2, BDP1, ERBIN, DMXL1, CHD9, UBE3A, HSPD1P11, ZMYM4, AKAP11, ALMS1, RBM12B, FHIP1A, DYNC2H1, DST, DNAJC13, RALGAPB, GOLGA4, CRYBG3,
HUWE1, TRIP11, CNOT1, BIRC6, KMT2C, ARHGEF12, AKAP9, RAPH1, NBEAL1, SMC5, UHMK1, ZC3H11A, RB1CC1, BOD1L1, PRRC2C, FMN1, PIK3C2A, CDC42BPA, ANKRD50, GOLGB1, SMG1, GAPVD1, CPLANE1, ELK4, CLTC,
TANC2, CAMSAP2, KIF1B, CEP95, PTPDC1, ATG2B, NR2C2, MTX3, TTC3, UBN2, ARFGEF2, TOR1AIP2, TASOR2, PANK3, SP1, PFN1P2, MED13L, MYCBP2, CLASP1, FNDC3B, PHF3, HELZ, USP9X, NIPBL, EEA1,
LPP, SCAF8, NBPF19, ARHGAP5, USP32, PURA, GPATCH2L, CDK13, AFF1, CHD2, EVI5, ICE1, DOP1A, ZNF460, KMT2A, HECTD1, UBA6, MAP3K2, ZC3H12C, ZNF510, NBPF9, UBR4, TASOR, USP53, BRWD3,
ZFYVE16, SPAG9, BRWD1, SNX13, VPS13D, RLIM, GSTM3P2, RBAK, ZNF451, SETD2, TPR, PCNX4, VPS13A, ATRX, MKLN1, ZMYM2, SHROOM3, PBRM1, MIB1, ATL3, INO80, UBR1, BAZ2B, BMP2K, HTT,
LTN1, ZZZ3, DOCK1, CEP290, RP11-21M7.2, TRIO, MTR, TBL1XR1, SETX, SMARCAD1, XPO4, PCNX1, BTBD7, CHD6, ERCC6L2, MACF1, STRN, TMEM14EP, TAOK1, RASA1, EP300, VPS13C, RASAL2, ZBTB41, TMEM131,
PTAR1, TJP1, UTRN, ANKIB1, TCF20, ASXL2, MYSM1, PKN2, TNRC6A, NBPF20, MRTFB, RP1-224A6.8, PURB, MTOR, PATJ, FNIP1, SLF2, RABGAP1, EPG5, SLC30A9, PRSS48, U2SURP, MON2, ARHGAP12, SLK,
MAGI3, RIC1, ZNF609, DYNC1H1, ANKRD26, PCM1, SPG11, CTC-250P20.1, RAB3GAP2, RBM27, ZNF736, PTPRG, NBPF10, RP11-829H16.5, KLHDC10, PSMD10P1, TP53BP1, ADGRA3, GPSM2, EIF2AK4, TRRAP, RFC1, SMG1P1, TLK2, CEP295,
PRKCI, CBX5, DYRK1A, CTD-2540L5.9, HECTD4, HIVEP1, MTAPP2, SP3, GTF2I, ZNF254, LCOR, NRIP1, BLTP2, CLDN20, PARP14, ZNF678, APPBP2, ALS2, USP25, BNIP3P39, SMAD5, MTRNR2L1, MED14, ZNF407, DIP2B,
PRDX3P4, BRAF, G3BP1, ROCK2, ZNF189, ARHGAP42, RICTOR, ATM, TRIM2, TRAPPC11, PSD3, BNIP3P42, KIDINS220, FAT1, PHIP, DDI2, ZNF782, RC3H2, SCAF11, CEP192, RP11-568G11.4, UGGT1, EDEM3, RALGPS2, LIG3,
ZDHHC21, DHX15, RP11-123N4.4, SREK1, ZNF91, PLLP, TUT4, OTUD4, ADAR, SHOC1, MYO6, AP000769.1, CD2AP, SON, FER, PLCG2, KANSL1L, VPS54, LMBRD2, LRRTM2, HEATR1, PKP4, SENP6, FRS2, TULP4

Transcription factor: CLOCK (clock circadian regulator)
